Organism: Homo sapiens
Source: ChEA3 tissue library, lung
Content: genes co-expressed with the factor in samples of this tissue

Co-expressed genes (300):
PAXX, RNF34, TRMT10C, RPA2, TBCC, ABT1, SRSF7, RIOK1, CTC-487M23.8, NDUFA12, CUTC, CCDC59, METTL23, SNRNP27, MRPL39, KATNA1, CD58, RBM34, C2orf42, ALG6, EMC9, ADPRM, CCDC12, DUSP12, NFU1,
ANKRD39, DNAJC19, PSMA5, NPRL2, NDUFB8, TECR, CPNE1, MED10, DUSP11, SNRNP40, TRMO, PWP1, GLMN, AIP, RLIG1, SUPT3H, DGUOK, ANKRD49, RHEBL1, EED, PBDC1, PDCL3, EXOSC3, LYAR, POLE4,
CWF19L2, DTNBP1, HENMT1, TMEM11, ANAPC10, PINX1, TXNDC9, SSBP1, SLC25A38, YEATS4, TAF7, TOE1, SAP30BP, LENG1, ARPC5L, AK6, PEX39, NGDN, TAF1B, CYB561D2, PPIL4, ADA, MRPL1, GALT, PCIF1,
RPP38, AAR2, ATG3, UQCC6, NOL7, SS18L2, PHF20, HNRNPC, BORCS5, PPP1CA, DNAAF2, LAMTOR5, NUP88, PPIH, TOMM5, EMC6, DHPS, SURF2, CACYBP, BUB3, ACYP1, MRPS31, UXT, WDR54, MNAT1,
PRPF38B, SF3B6, SPCS2, CBLL1, RAE1, CCNH, ACTR5, COX6A1, ZBED8L, COMMD1, USP39, ITFG2, EEF1E1, INTS9, DCP1B, BCCIP, MED21, UBE2D2, TYW1, ATP5PB, TGDS, THAP1, POLR1H, PSMD12, C14orf119,
TAF12, C1orf52, CFAP20, MRPL10, RPF1, DDX39A, ALKBH1, AUH, PPP2CA, ORMDL2, AUP1, HSPA14, CDK2AP2, DCXR, NDUFB3, MPHOSPH10, PRPF18, ZNF786, KCTD13, CLPP, COX7A2, SNW1, HERPUD2, SBDSP1, DCTN3,
PPIG, LYSMD2, ZNF586, ZNF14, KLRC4, SH2D2A, GTF2B, RP11-277P12.6, GGNBP2, EMG1, ZNF296, ZUP1, SARNP, UTP18, TRGC2, LSM10, PMPCB, TTC1, FIP1L1, DDX27, CMC1, WDR53, MCUB, HAX1, TRBC1,
ZHX1-C8orf76, PYHIN1, UBL7, TRGC1, RASSF1, SLC61A1, ID2, TXNDC12, PIGU, ALG8, RPL36, SKAP1, BLOC1S4, LIME1, H4C3, ELP5, LSM2, GABPB1, TRMT61B, IFITM1, TUSC2, TMA7, GZMH, PVRIG, HNRNPLL,
TEX264, NKG7, RMND1, CIAO1, SLC25A11, ATPAF2, EXOSC1, CCDC174, TMEM242, STAT4, NOP58, SLC25A26, GIMAP7, CNBP, HACL1, PHOSPHO2, COX5B, GLOD4, MATK, ZNF775, AC104532.2, COIL, COMMD3, SRRM1, IL2RG,
DERL2, DDX20, KANSL2, PSMB10, CHCHD3, JMJD7, CDC26, UQCC5, C1D, CST7, RRP9, RP4-583P15.14, MTERF3, DCPS, SNRPG, RNF113A, LCK, TMEM35B, PQBP1, KLHL28, CAPZA1, CD96, DDX19B, GRPEL1, TIMM9,
RP11-23J18.1, TANK, RPF2, SLF1, GTF3A, KLRG1, CCL4, SAP18, NUP54, NCBP2AS2, C2orf69, CKLF, ZCCHC7, SF3B5, TMEM126A, RANGRF, MAD2L2, DBF4, ATP6V0E2, SH2D1A, SAMD3, SYS1, UPF3B, NT5C, DPY30,
GATA3, GPR171, HAUS1, CLIC1, SLC7A5P1, COX14, CDK7, ICAM3, ISG20, DAXX, CNOT9, MRPS6, SDHB, TMEM216, PEF1, MAGOHB, KLRK1, MRPS14, NIF3L1, TGIF1, STN1, RP11-371E8.4, ZNF324, SCAND1, EOMES

Transcription factor: ZNF830 (zinc finger protein 830)
